Organism: Saccharomyces cerevisiae S288C
Source: Gene Ontology annotations
Aspect: cellular component
Evidence codes: IBA biological aspect of ancestor

Genes annotated directly (3):
- AAC1 (ADP/ATP carrier protein AAC1): part of, IBA
- AAC3 (ADP/ATP carrier protein AAC3): part of, IBA
- PET9 (ADP/ATP carrier protein PET9): part of, IBA

GO term: mitochondrial permeability transition pore complex
A protein complex that connects the inner and outer membranes of animal mitochondria and acts as a pore that can open transiently to allow free diffusion of solutes between the mitochondrial matrix and the cytosol. The pore complex is formed of the voltage-dependent anion channel (VDAC), the adenine nucleotide translocase (ANT) and cyclophilin-D (CyP-D).
Identifier: GO:0005757
Synonyms: mitochondrial PT pore complex; MPTP complex
Parent terms: is a pore complex; is a mitochondrial protein-containing complex; part of mitochondrial envelope
